Organism: Homo sapiens
Source: miEAA, NPInter mature

microRNAs (6):
hsa-miR-2278, hsa-miR-3529-5p, hsa-miR-379-3p, hsa-miR-4458, hsa-miR-4500, hsa-miR-98-5p

microRNA set: PITPNM3
